Cell type: Intercalated cells
Species: Homo sapiens
Database: PanglaoDB
Organ: Kidney
Germ layer: Mesoderm

Canonical markers (25):
ATP6V1C2, SLC4A1, INSRR, DMRT2, TMEM213, CLCNKB, AP1S3, JAG1, ATP6V0D2, AQP6, SLC26A4, FXYD2, CLCNKA, P2RY14, ADGRF5, ATP6V1B1, AVPR1A, OXGR1, RHBG, RHCG, SLC26A11, SLC4A8, FOXI1, ATP6V1G3, EGF
